HP_PERIVENTRICULAR_CYSTS
Homo sapiens, MSigDB 2026.2.Hs, Human Phenotype Ontology

Periventricular cysts

Exact source: HP:0007109

Members (18):
CPLX1 CTBP1 ESAM FARSA FBXL4 FBXO22 FGFRL1 GFAP LETM1 LIPT2 MAU2 NSD2 OCRL ODC1 PDHB PDHX PLAA UQCC3
